Organism: Homo sapiens
Source: Enrichr library Orphanet Augmented 2021
Set type: genes associated with a disease
Resource: http://www.orphadata.org/

Genes (101):
- SOX12 (SRY-box transcription factor 12)
- FAM171A2 (family with sequence similarity 171 member A2)
- B4GALNT1 (beta-1,4-N-acetyl-galactosaminyltransferase 1)
- FOXRED2 (FAD dependent oxidoreductase domain containing 2)
- APLP1 (amyloid beta precursor like protein 1)
- DUSP9 (dual specificity phosphatase 9)
- CTXN1 (cortexin 1)
- GLIS2 (GLIS family zinc finger 2)
- PPM1E (protein phosphatase, Mg2+/Mn2+ dependent 1E)
- CSPG5 (chondroitin sulfate proteoglycan 5)
- AARS1 (alanyl-tRNA synthetase 1)
- GDF1 (growth differentiation factor 1)
- MEX3A (mex-3 RNA binding family member A)
- POGLUT2 (protein O-glucosyltransferase 2)
- DLL3 (delta like canonical Notch ligand 3)
- NT5DC2 (5'-nucleotidase domain containing 2)
- TMEM198 (transmembrane protein 198)
- B4GAT1 (beta-1,4-glucuronyltransferase 1)
- KIF1A (kinesin family member 1A)
- OBSL1 (obscurin like cytoskeletal adaptor 1)
- COL26A1 (collagen type XXVI alpha 1 chain)
- NLGN2 (neuroligin 2)
- GCAT (glycine C-acetyltransferase)
- LINGO1 (leucine rich repeat and Ig domain containing 1)
- MPDZ (multiple PDZ domain crumbs cell polarity complex component)
- NR2F6 (nuclear receptor subfamily 2 group F member 6)
- SIX5 (SIX homeobox 5)
- GCSH (glycine cleavage system protein H)
- PODXL2 (podocalyxin like 2)
- FASN (fatty acid synthase)
- ELOVL2 (ELOVL fatty acid elongase 2)
- CASKIN2 (CASK interacting protein 2)
- HACD3 (3-hydroxyacyl-CoA dehydratase 3)
- DBNDD1 (dysbindin domain containing 1)
- GBX2 (gastrulation brain homeobox 2)
- EFNB3 (ephrin B3)
- TEX15 (testis expressed 15, meiosis and synapsis associated)
- TMEM59L (transmembrane protein 59 like)
- TMEFF1 (transmembrane protein with EGF like and two follistatin like domains 1)
- FZD9 (frizzled class receptor 9)
- TEAD4 (TEA domain transcription factor 4)
- CD276 (CD276 molecule)
- CBARP (CACN subunit beta associated regulatory protein)
- FKBP10 (FKBP prolyl isomerase 10)
- KIF7 (kinesin family member 7)
- PTMS (parathymosin)
- CERS1 (ceramide synthase 1)
- TUBB3 (tubulin beta 3 class III)
- NIPSNAP1 (nipsnap homolog 1)
- CASKIN1 (CASK interacting protein 1)
- MAPK8IP1 (mitogen-activated protein kinase 8 interacting protein 1)
- RIMS4 (regulating synaptic membrane exocytosis 4)
- SCAND3 (SCAN domain containing 3)
- B4GALNT4 (beta-1,4-N-acetyl-galactosaminyltransferase 4)
- STC2 (stanniocalcin 2)
- B4GALT2 (beta-1,4-galactosyltransferase 2)
- PNMA6A (PNMA family member 6A)
- PHF21B (PHD finger protein 21B)
- SCD (stearoyl-CoA desaturase)
- BCAR1 (BCAR1 scaffold protein, Cas family member)
- GPR176 (G protein-coupled receptor 176)
- RAC3 (Rac family small GTPase 3)
- CBS (cystathionine beta-synthase)
- PALM3 (paralemmin 3)
- DBN1 (drebrin 1)
- DHCR7 (7-dehydrocholesterol reductase)
- PYCR1 (pyrroline-5-carboxylate reductase 1)
- IGF2BP1 (insulin like growth factor 2 mRNA binding protein 1)
- FADS2 (fatty acid desaturase 2)
- FADS1 (fatty acid desaturase 1)
- B9D1 (B9 domain containing 1)
- OGDHL (oxoglutarate dehydrogenase L)
- SPTBN2 (spectrin beta, non-erythrocytic 2)
- PSAT1 (phosphoserine aminotransferase 1)
- MPP2 (MAGUK p55 scaffold protein 2)
- ASPHD1 (aspartate beta-hydroxylase domain containing 1)
- NRSN2 (neurensin 2)
- MYH10 (myosin heavy chain 10)
- VPS37D (VPS37D subunit of ESCRT-I)
- TEDC2 (tubulin epsilon and delta complex 2)
- ONECUT2 (one cut homeobox 2)
- PCGF2 (polycomb group ring finger 2)
- UBFD1 (ubiquitin family domain containing 1)
- LOC102724560 (cystathionine beta-synthase like)
- ZNRF3 (zinc and ring finger 3)
- PSRC1 (proline and serine rich coiled-coil 1)
- ARHGAP39 (Rho GTPase activating protein 39)
- CDR2L (cerebellar degeneration related protein 2 like)
- GYG2 (glycogenin 2)
- SEZ6L2 (seizure related 6 homolog like 2)
- NCS1 (neuronal calcium sensor 1)
- RCOR2 (REST corepressor 2)
- GPT2 (glutamic--pyruvic transaminase 2)
- ARHGEF25 (Rho guanine nucleotide exchange factor 25)
- PACSIN3 (protein kinase C and casein kinase substrate in neurons 3)
- CBX2 (chromobox 2)
- WASF1 (WASP family member 1)
- MEX3D (mex-3 RNA binding family member D)
- PHGDH (phosphoglycerate dehydrogenase)
- DNMT3B (DNA methyltransferase 3 beta)
- DHCR24 (24-dehydrocholesterol reductase)

Gene set: Classic homocystinuria ORPHA:394
